Disease: COG7-congenital disorder of glycosylation
Species: Homo sapiens
Database: GenCC gene-disease validity submissions
Identifier: MONDO:0012118

Genes (1):
- COG7 (component of oligomeric golgi complex 7): moderate (autosomal recessive, Ambry Genetics); definitive (autosomal recessive, ClinGen) PMID:11980916 PMID:15107842; strong (autosomal recessive, Labcorp Genetics (formerly Invitae)) PMID:15107842 PMID:17356545; supportive (autosomal recessive, Orphanet) PMID:20301507; 1 more
